# arginase activity

Organism: Rattus norvegicus
Source: Gene Ontology annotations
Aspect: molecular function
Evidence codes: EXP inferred from experiment; IBA biological aspect of ancestor; IDA direct assay; IEA electronic annotation; ISO sequence orthology; ISS sequence or structural similarity

Catalysis of the reaction: L-arginine + H2O = L-ornithine + urea.

Genes annotated directly (3):
- Agmat (agmatinase): enables, IEA; ISS; ISO
- Arg1 (arginase 1): enables, IDA PMID:12069499; EXP PMID:12820884; IDA PMID:15248756; EXP PMID:16266687; 4 more
- Arg2 (arginase 2): enables, IDA PMID:11829529; IDA PMID:16537391; IEA; ISS; 2 more

Identifier: GO:0004053
Parent terms: is a hydrolase activity, acting on carbon-nitrogen (but not peptide) bonds, in linear amidines
